# positive regulation of TOR signaling (GO:0032008)

Organism: Drosophila melanogaster
Source: FlyEnrichr library GO Biological Process GeneRIF Predicted zscore
Set type: genes predicted for the term from their co-expression with genes already linked to it

Genes (47):
- AGO2 (Argonaute 2)
- Akt (Akt kinase)
- AlaRS (Alanyl-tRNA synthetase)
- aop (anterior open)
- babo (baboon)
- Cdc42 (Cell division cycle 42)
- Chc (Clathrin heavy chain)
- cnk (connector enhancer of ksr)
- cora (coracle)
- Csk (C-terminal Src kinase)
- Cul4 (Cullin 4)
- Cyfip (Cytoplasmic FMR1 interacting protein)
- Dark (Death-associated APAF1-related killer)
- Dcr-1 (Dicer-1)
- Dp1 (Dodeca-satellite-binding protein 1)
- Ge-1 (Ge-1)
- Hem (HEM-protein)
- Kdm2 (Lysine demethylase 2)
- kibra (kibra)
- kto (kohtalo)
- kuz (kuzbanian)
- Madm (MLF1-adaptor molecule)
- Map205 (Microtubule-associated protein 205)
- mei-41 (meiotic 41)
- mib1 (mind bomb 1)
- Moe (Moesin)
- mop (myopic)
- Pak3 (Pak3)
- Pat1 (Protein interacting with APP tail-1)
- pds5 (precocious dissociation of sisters 5)
- Polr2A (RNA polymerase II subunit A)
- RhoGEF2 (Rho guanine nucleotide exchange factor 2)
- RNaseZ (Ribonuclease Z)
- rod (rough deal)
- Rok (Rho kinase)
- Sara (Smad anchor for receptor activation)
- sd (scalloped)
- sktl (skittles)
- SMC1 (Structural maintenance of chromosomes 1)
- Sos (Son of sevenless)
- Spc105R (Spc105-related)
- Sym (Symplekin)
- tefu (telomere fusion)
- trr (trithorax-related)
- tsh (teashirt)
- Vang (Van Gogh)
- wge (winged eye)
